Organism: Mus musculus
Source: MSigDB 2026.2.Mm, GO molecular function

Members (63):
Alk, Axl, Csf1r, Ddr1, Ddr2, Efemp1, Egfr, Epha1, Epha10, Epha2, Epha3, Epha4, Epha5, Epha6, Epha7, Epha8, Ephb1, Ephb2, Ephb3, Ephb4, Ephb6, Erbb2, Erbb4, Fgfr1, Fgfr2,
Fgfr3, Fgfr4, Fgfrl1, Flt1, Flt3, Flt4, Igf1r, Insr, Insrr, Kdr, Kit, Ltk, Mertk, Met, Mst1r, Mup1, Mup11, Mup2, Mup3, Mup4, Mup5, Musk, Nrg2, Nrp1, Nrp2,
Ntrk1, Ntrk2, Ntrk3, Pdgfra, Pdgfrb, Pdgfrl, Ret, Ror1, Ror2, Ros1, Tek, Tie1, Tyro3

Gene list: GOMF_TRANSMEMBRANE_RECEPTOR_PROTEIN_TYROSINE_KINASE_ACTIVITY
transmembrane receptor protein tyrosine kinase activity
Exact source: GO:0004714
